Set: PMC1508148__F1
Species: Homo sapiens
Database: Harmonizome dataset PFOCR Pathway Figure Associations 2023
Description: Pathway diagram of genes tested for association (Pathway Figure Optical Character Recognition, )
Study: PMC1508148
Link: https://pfocr.wikipathways.org/figures/PMC1508148__F1.html
Set type: pathway

Genes (12):
- ADRB2 (adrenoceptor beta 2)
- CYP24A1 (cytochrome P450 family 24 subfamily A member 1)
- CYP27B1 (cytochrome P450 family 27 subfamily B member 1)
- CYP2R1 (cytochrome P450 family 2 subfamily R member 1)
- GC (GC vitamin D binding protein)
- IL10 (interleukin 10)
- IL12B (interleukin 12B)
- IL12RB1 (interleukin 12 receptor subunit beta 1)
- IL4R (interleukin 4 receptor)
- RXRA (retinoid X receptor alpha)
- SPP1 (secreted phosphoprotein 1)
- VDR (vitamin D receptor)
